# main bronchus cartilage

Organism: Mus musculus
Source: Alliance of Genome Resources curated wild-type expression
Aspect: anatomical structure

Genes expressed here (4):
- Col2a1 (collagen, type II, alpha 1): (TS25, RNA in situ) PMID:9119111; (TS23, RNA in situ) PMID:9119111; 2 more
- Dnm3os (dynamin 3, opposite strand): (TS23, knock-in reporter) PMID:18985749
- Sfi1 (Sfi1 homolog, spindle assembly associated (yeast)): (TS23, RNA in situ) PMID:21267068
- Sox9 (SRY (sex determining region Y)-box 9): (TS26, RNA in situ) PMID:9119111; (TS24, RNA in situ) PMID:9119111; 2 more

Identifier: EMAPA:19092
Parent terms: is a bronchus cartilage; part of main bronchus
